Gene list: abnormal circulating aspartate transaminase level
Species: Mus musculus (genes given as human orthologs)
Database: Harmonizome dataset MPO Gene-Phenotype Associations
Description: any anomaly in the concentration in the blood of the enzyme which catalyzes the reversible transfer of an amine group from l-glutamic acid to oxaloacetic acid, forming alpha-ketoglutaric acid and l-aspartic acid (Mammalian Phenotype Ontology, MP_0000203)
Link: http://www.informatics.jax.org/searches/Phat.cgi?id=MP:0000203
Set type: phenotype
Association: gene-phenotype associations from phenotyping studies of knockout mice
Measurement: association by various assays depending on phenotype

Genes (76):
ELMOD1, HNF1A, IL6R, UNC93B1, NR1H4, DBN1, CD33, H6PD, ANK1, AP3S2, BBS5, GLMP, ZDHHC13, NR0B2, RDX, ABCB4, CISD2, AGL, PITPNA, PRF1, LIF, GALC, BPNT1, FAH, CHD7,
KPNA1, BMAL1, CYP1A1, TRIM27, PEX3, SLC25A21, WWOX, MPV17, CTH, IQGAP2, SEPTIN8, NR2C2, GSTA4, ATP8B1, SOD2, LDHA, HNRNPD, PHF20, SLC5A10, SRXN1, CLEC4G, CELSR1, UACA, SLC38A10, RHBDD3,
OMA1, NOS2, FPGS, ELK4, NR1H3, CRH, PPARG, RNF7, LRIG1, EPB41, BCR, G0S2, DLG4, ASL, STX11, IL22, PI4K2A, AGO1, INHBB, RAB27A, NDUFS3, ZBTB20, ZMPSTE24, CEBPA, DNM1L,
MYD88
